Kinase: RPS6KA1 (ribosomal protein S6 kinase A1)
Species: Homo sapiens
Database: KEA3, STRING library
Content: functional partners from STRING

Associated proteins (941):
A1BG-AS1 A2M ABCB4 ABI1 ABL1 ACACA ACLY ACTA1 ACTB ACTG1 ACTL6A ADAM17 AGO1 AGO2 AGO4 AGTR1 AHR AKAP1 AKAP13 AKAP6 AKAP8 AKT1 AKT1S1 ALB ALK
ANXA1 ANXA10 ANXA11 ANXA13 ANXA2 ANXA3 ANXA4 ANXA5 ANXA6 ANXA7 ANXA8 ANXA8L1 ANXA9 AP2A1 AP2A2 AP2B1 AP2M1 AP2S1 APAF1 APBB1 APC APOBEC3G APOE APP AR
ARAF AREG ARHGAP31 ARHGDIA ARRB1 ARSJ ATF1 ATF2 ATF4 ATG13 ATIC ATM ATP7A ATP7B AXIN1 AXIN2 BAD BAK1 BBC3 BCAT2 BCL10 BCL2A1 BCL2L1 BCL2L11 BCL2L2
BCL3 BDNF BECN1 BHLHE40 BIRC2 BIRC5 BMF BMI1 BNIP3 BRAF BRCA1 BRCA2 BRSK2 BTBD1 BTBD2 BTK BTRC BUB1 CAB39 CAD CALM1 CALM2 CAMKK2 CAPN1 CARD11
CARHSP1 CARM1 CASP1 CASP3 CASP7 CASP8 CASP9 CAT CAV1 CBL CCL2 CCNA1 CCNA2 CCNB1 CCNB2 CCND1 CCND3 CCNE1 CCT2 CD28 CD40 CD44 CD48 CD82 CDA
CDC16 CDC20 CDC25A CDC25B CDC25C CDC34 CDC42 CDH1 CDH13 CDH2 CDK1 CDK14 CDK2 CDK4 CDK5 CDKN1A CDKN1B CDKN2A CDKN3 CEBPA CEBPB CELF1 CELSR1 CELSR2 CELSR3
CFL1 CFLAR CHEK1 CHKA CHL1 CHP1 CHUK CIT CLEC3B CLIP1 CLTA CLTC CNDP2 CNOT7 COL1A1 COLEC12 COPB2 CORT CPEB4 CREB1 CREBBP CREM CRK CRKL CSF1
CSF2 CSK CSN3 CSNK2A1 CSNK2A2 CSNK2A3 CSNK2B CST8 CTLA4 CTNNB1 CTSL CTTN CTTNBP2 CUL1 CXCL8 CYB561A3 CYCS CYLC1 CYLD CYP19A1 CYP4F22 DAP DDIT4 DDX41 DDX5
DECR1 DENND1C DEPTOR DES DHODH DIABLO DLC1 DLG4 DNMT1 DNTTIP1 DOK2 DOK3 DPYSL2 DRD2 DROSHA DUS1L DUSP1 DUSP10 DUSP2 DUSP4 DUSP5 DUSP6 DVL1 DYRK2 E2F1
E4F1 EDA EDA2R EDAR EDARADD EDN1 EEF1D EEF2 EEF2K EGF EGFR EGR1 EIF2AK3 EIF4A1 EIF4A2 EIF4B EIF4E EIF4EBP1 EIF4EBP2 EIF4G1 EIF4G2 EIF4H ELOB ENAH ENTPD7
EP300 EPHA2 EPHB2 EPO EPOR ERBB2 ERBB3 ERC1 ERCC6 ERVW-1 ESR1 ESS2 ETS1 ETV1 EWSR1 EXOC5 EZH2 EZR FADD FAM53B FAM53C FASLG FBXO15 FBXO43 FBXO5
FBXO9 FBXW7 FDPS FGF13 FGF2 FGFR1 FGFR2 FGFR3 FGR FKBP1A FKBP1C FKBP3 FKBP7 FKBP8 FLCN FLNA FLT3 FMR1 FN1 FNDC3A FNIP1 FOS FOSB FOSL1 FOXA1
FOXA2 FOXM1 FOXO1 FOXO3 FRS2 FXR1 FXR2 FYB1 FYN GAB1 GAB2 GABRR1 GADD45A GALNT16 GAMT GAPDH GATA4 GBP2 GCFC2 GCG GCK GGT1 GINS2 GJA1 GMFB
GMFG GMIP GNA12 GNA13 GNAI1 GNAI3 GNG8 GNGT2 GNRHR GNS GOLGB1 GOT2 GRB10 GRB2 GRIA1 GRIN1 GRIN2B GRN GSK3A GSK3B GSR GTF2A2 H1-0 H2AX H3-3A
H3-3B H3-4 H3-5 H3-7 H3C1 H3C10 H3C11 H3C12 H3C13 H3C14 H3C15 H3C2 H3C3 H3C4 H3C6 H3C7 H3C8 HASPIN HBEGF HCK HCLS1 HDAC1 HDAC5 HFE HGF
HIF1A HK1 HK2 HMOX1 HNF1A HNF4A HNRNPUL1 HOXA5 HOXC10 HOXC12 HP HPGDS HPX HRAS HSP90AA1 HSP90AB1 HSPA4 HSPA5 HSPA8 HSPB1 HSPB2 HSPB3 HTT ICAM1 IDNK
IFNA17 IFNA2 IFNA21 IFNB1 IFNG IGF1 IGF1R IGF2 IGF2BP1 IGF2BP2 IGF2BP3 IGFBP1 IGHV4-38-2 IKBKB IKBKG IL10 IL17F IL17RA IL1B IL2 IL3 IL4 IL6 IL6R ILK
ILKAP INPP1 INS INSR IQGAP1 IRF3 IRGC IRS1 IRS2 ITPKB ITPKC JAK2 JUN JUNB KAT5 KAT8 KBTBD2 KCND3 KCNN3 KCNN4 KDM1A KDM4A KDR KIT KITLG
KLF4 KLF6 KMT5A KPNA3 KRAS KSR1 KYNU L1CAM LAMTOR1 LAMTOR2 LAMTOR3 LARP1 LCK LDHA LDLR LEF1 LEP LGALS4 LMNA LMNB1 LMNB2 LMNTD1 LMNTD2 LPIN1 LRP5
LY9 LYN MAD1L1 MAGI1 MALT1 MAP1B MAP2 MAP2K1 MAP2K2 MAP2K3 MAP2K4 MAP2K5 MAP2K6 MAP2K7 MAP3K1 MAP3K11 MAP3K20 MAP3K5 MAP3K8 MAPK1 MAPK10 MAPK11 MAPK12 MAPK13 MAPK14
MAPK15 MAPK3 MAPK4 MAPK6 MAPK7 MAPK8 MAPK9 MAPKAP1 MAPKAPK2 MAPKAPK3 MAPKAPK5 MAPT MARCKS MARK2 MASTL MBP MC1R MCL1 MDK MDM2 MDM4 MEF2A MEFV MELK MET
METTL1 MGAT5 MISP MITF MKKS MKNK1 MKNK2 MLST8 MMP2 MMP9 MPC1 MSL1 MSL2 MSL3 MSN MST1R MTA2 MTOR MVD MXD1 MYC MYD88 MYG1 MYO18A MYOD1
MYOM2 MYT1 NARS2 NCK1 NCK2 NCLN NCOA3 NCOR1 NDRG1 NDUFA5 NECAB3 NEO1 NF1 NF2 NFATC4 NFKB1 NFKB2 NFKBIA NFKBIB NGDN NGF NHERF1 NME1-NME2 NME2 NOL3
NOS2 NOS3 NOTCH1 NR2C2 NR3C1 NR4A1 NR4A2 NR4A3 NRAS NRG1 NTF3 NTF4 NTRK2 NUMB OSTF1 P4HA1 PAK4 PAQR4 PARP1 PARP12 PASK PBK PDCD4 PDE3A PDGFRB
PDK2 PDPK1 PEA15 PEBP1 PEPD PGK1 PGR PHC1 PHC3 PHLPP1 PI3 PIAS4 PIK3C2B PIK3C3 PIK3CA PIK3CB PIK3CD PIK3CG PIK3R1 PIK3R2 PIK3R3 PIM1 PIM3 PITRM1 PKD1
PKDREJ PKMYT1 PKN1 PKN2 PLA2G4A PLAT PLCG1 PLD1 PLD2 PLEK PLG PLK1 PLK5 PMAIP1 POLDIP3 POLI POLR3A POTEE POTEF POTEI POTEJ POU5F1 PPARG PPM1A PPM1D
PPP1CA PPP1CB PPP1CC PPP1R12A PPP1R3A PPP1R3B PPP1R3C PPP1R3D PPP1R3E PPP2CA PPP2R1A PPP2R3A PPP2R3B PPP6C PRDM10 PRDM16 PRKCD PRKD1 PRKDC PRL PRMT1 PROX1 PRR5 PSMB6 PSMC2
PSMC5 PSMC6 PTCRA PTEN PTGS2 PTK2 PTK2B PTPA PTPN1 PTPN11 PTPN6 PTPRA PTPRC PTTG1 PXN PYGB PYGL PYGM RAB14 RAB19 RAB40AL RAB5A RAB5B RAB5C RAB8A
RAB8B RAB9A RAB9B RAC2 RACK1 RAF1 RALA RALGDS RANBP3 RAPGEF1 RAPGEF3 RAPGEF4 RARA RARG RASA2 RASA3 RASD1 RASGRP1 RB1CC1 RDX REEP2 REEP4 REL RELA RELB
REM1 REX1BD RHEB RHOA RHOG RICTOR RIN1 RING1 RNF144B ROS1 RPGR RPL11 RPL26L1 RPL5 RPS19 RPS20 RPS6 RPS6KA2 RPS6KA3 RPS6KA4 RPS6KA5 RPS6KA6 RPTOR RRAGA RRAGB
RRAGC RRAGD RRAS RRAS2 RRN3 RRS1 RTL10 RUBCN RUFY1 RUFY2 RUFY3 RUNDC3A RUNDC3B S100A3 S100A4 S100B S100P SAG SCGB1A1 SCO2 SDHC SERPINC1 SESN1 SESN2 SETD7
SGK1 SH3BP1 SH3GL2 SHC1 SHH SIK1 SIPA1 SIRT1 SIRT6 SIX2 SKP1 SKP2 SLAMF1 SLC1A7 SLC25A16 SLC2A4 SLC6A3 SLC9A1 SLC9A3 SMAD2 SMAD3 SMAD4 SMARCE1 SMG1 SMYD2
SNAI1 SNX27 SNX29 SOD2 SOS1 SOX2 SOX21 SPDYA SPO11 SPP1 SPTAN1 SRC SREBF1 SRF SRPK1 SSRP1 ST8SIA3 STAT1 STAT2 STAT3 STAT5A STAT5B STAT6 STK11 STMN1
STRADA STUB1 STXBP2 SULT2B1 SUPT16H SYK SYNRG TAB1 TAB2 TADA2A TADA3 TAF1 TAF1L TAOK1 TARS1 TBC1D1 TBC1D4 TBC1D7 TBK1 TCF3 TERF2 TFEB TGFB1 TGM2 TH
THBS1 THBS2 THEM4 TINF2 TLK2 TLR1 TLR2 TLR4 TLR8 TLR9 TMEM147 TMEM209 TMEM63A TNF TNFAIP2 TNFRSF10B TNFRSF1A TNFRSF4 TNIP2 TNK1 TNNI2 TNNT1 TNS1 TOB1 TOB2
TP53 TP53AIP1 TP53BP1 TP53BP2 TP53INP1 TP53RK TP63 TP73 TPM2 TPO TRAF3 TRAF6 TRH TRIM63 TSC1 TSC2 TTI1 TTK TTR TUBA1A TUBGCP3 TXN TXNDC9 TYK2 TYR
TYRP1 UBE2T UBOX5 UBR5 UEVLD UNC93B1 USP43 USP6 USP7 VASP VAV1 VCAN VCL VEGFA VIM VRK2 WASF1 WBP2 WBP2NL WDFY2 WDR7 WDTC1 WEE1 WNK1 WNT1
WNT3A WNT5A WWC1 WWC2 WWC3 XIAP XPO1 XRCC4 YBX1 YBX3 YWHAB YWHAE YWHAH YWHAZ ZBTB16 ZHX2
